Organism: Candida parapsilosis CDC317
Source: Gene Ontology annotations
Aspect: biological process
Evidence codes: IEA electronic annotation

Genes annotated directly: acts upstream of or within, IEA (6):
- CPAR2_100660 (uncharacterized protein)
- CPAR2_206740 (uncharacterized protein)
- CPAR2_404400 (RNA-binding protein)
- CPAR2_213910 (linker nucleoporin)
- NUP84 (Nup84p)
- ELF1 (Elf1p)

GO term: poly(A)+ mRNA export from nucleus
The directed movement of poly(A)+ mRNA out of the nucleus into the cytoplasm.
Identifier: GO:0016973
Synonyms: poly(A) mRNA export from nucleus; poly(A)+ mRNA export from cell nucleus; poly(A)+ mRNA export out of nucleus; poly(A)+ mRNA transport from nucleus to cytoplasm; poly(A)+ mRNA-nucleus export
Parent terms: is a mRNA export from nucleus
